# cerebrospinal fluid

Organism: Homo sapiens
Source: TISSUES (Jensen lab), knowledge channel; confidence from 1 to 5
Aspect: BrendaTissueOBO

The serumlike fluid that circulates through the ventricles of the brain, the cavity of the spinal cord, and the subarachnoid space, functioning in shock absorption. A liquid that is comparable to serum but contains less dissolved material, that is secreted from the blood into the lateral ventricles of the brain by the choroid plexus, circulates through the ventricles to the spaces between the meninges about the brain and spinal cord, and is resorbed into the blood through the subarachnoid sinuses, and that serves chiefly to maintain uniform pressure within the brain and spinal cord.

Genes annotated directly: confidence 4, UniProtKB-RC (45):
A1BG AFM AHSG APLP1 APOC3 APOD APOE APOH APP BCAN C4A CD14 CFH CFI CHGA CLU CP CST3 CX3CL1 DAG1 DKK3 F2 HP HPX IGF2
IGFBP2 IGFBP3 IGFBP6 KNG1 LRG1 OGN ORM1 ORM2 PCSK1N PTGDS SERPINA1 SERPINA7 SERPINC1 SERPINF1 SERPING1 SEZ6L2 SPARCL1 TF TNR TTR

Identifier: BTO:0000237
Parent terms: part of subarachnoid space; part of spinal cord
